Organism: Homo sapiens
Source: DGIdb

Targets (4):
- FCGR3A (Fc gamma receptor IIIa): NCI
- FCGR3B (Fc gamma receptor IIIb): NCI
- G6PD (glucose-6-phosphate dehydrogenase): NCI
- NOS1 (nitric oxide synthase 1): NCI

Compound: PENICILLIN
